Set: natriuretic peptide, brain
Species: Homo sapiens
Database: Harmonizome dataset GAD Gene-Disease Associations
Description: disease cluster belonging to disease group neurological (Genetic Association Database)
Set type: disease
Association: gene-disease associations curated from genetic association studies
Measurement: genetic association by data aggregation from genome-wide association and other genetic association studies

Genes (17):
- DISC1 (DISC1 scaffold protein)
- KALRN (kalirin RhoGEF kinase)
- ITGBL1 (integrin subunit beta like 1)
- NAALADL2 (N-acetylated alpha-linked acidic dipeptidase like 2)
- NCAM1 (neural cell adhesion molecule 1)
- MYRIP (myosin VIIA and Rab interacting protein)
- DECR1 (2,4-dienoyl-CoA reductase 1)
- KCNIP4 (potassium voltage-gated channel interacting protein 4)
- CCDC180 (coiled-coil domain containing 180)
- ELAPOR1 (endosome-lysosome associated apoptosis and autophagy regulator 1)
- CLCN6 (Cl-/H+ antiporter 6)
- ST18 (ST18 C2H2C-type zinc finger transcription factor)
- CHRM3 (cholinergic receptor muscarinic 3)
- KAT6B (lysine acetyltransferase 6B)
- NFIA (nuclear factor I A)
- EFNB2 (ephrin B2)
- NBN (nibrin)
